GO0046685 response to arsenic containing substance
Rattus norvegicus, miEAA, miRWalk GO mature

microRNAs (6):
rno-miR-124-3p, rno-miR-132-3p, rno-miR-18a-5p, rno-miR-208a-3p, rno-miR-21-5p, rno-miR-494-3p
